Distal arthrogryposis
Homo sapiens, Human Phenotype Ontology gene annotations

An inherited primary limb malformation disorder characterized by congenital contractures of two or more different body areas and without primary neurologic and/or muscle disease that affects limb function.

Identifier: HP:0005684
Parent terms: is a Congenital contracture
Child terms with annotated genes: Arthrogryposis-like hand anomaly (2)

Genes with this phenotype in their diseases (29):
- YY1 (YY1 transcription factor): Gabriele-de Vries syndrome (ORPHA:506358, occasional); Gabriele de Vries syndrome (OMIM:617557, 1/7)
- ADGRG1 (adhesion G protein-coupled receptor G1): Bilateral perisylvian polymicrogyria (ORPHA:98889, frequent)
- MYOD1 (myogenic differentiation 1): myopathy, congenital, with diaphragmatic defects, respiratory insufficiency, and dysmorphic facies (OMIM:618975, 1/1)
- PIEZO2 (piezo type mechanosensitive ion channel component 2): Gordon syndrome (OMIM:114300); arthrogryposis- oculomotor limitation-electroretinal anomalies syndrome (OMIM:108145, 3/3)
- ACADM (acyl-CoA dehydrogenase medium chain): Medium chain acyl-CoA dehydrogenase deficiency (ORPHA:42, occasional)
- NRCAM (neuronal cell adhesion molecule): neurodevelopmental disorder with neuromuscular and skeletal abnormalities (OMIM:619833, 1/10)
- CHST14 (carbohydrate sulfotransferase 14): Ehlers-Danlos syndrome, musculocontractural type 1 (OMIM:601776, 20/20)
- TNNI2 (troponin I2, fast skeletal type): distal arthrogryposis type 2B1 (OMIM:601680)
- LZTR1 (leucine zipper like post translational regulator 1): Noonan syndrome 2 (OMIM:605275, 1/20)
- FIG4 (FIG4 phosphoinositide 5-phosphatase): Charcot-Marie-Tooth disease type 4J (OMIM:611228)
- CCDC47 (coiled-coil domain containing 47): trichohepatoneurodevelopmental syndrome (OMIM:618268)
- CNTNAP1 (contactin associated protein 1): lethal congenital contracture syndrome 7 (OMIM:616286, 4/4)
- SRPX2 (sushi repeat containing protein X-linked 2): Bilateral perisylvian polymicrogyria (ORPHA:98889, frequent)
- DHCR24 (24-dehydrocholesterol reductase): desmosterolosis (OMIM:602398, 5/6)
- COQ4 (coenzyme Q4): neonatal encephalomyopathy-cardiomyopathy-respiratory distress syndrome (OMIM:616276, 2/4)
- DST (dystonin): lethal congenital contracture syndrome 12 (OMIM:621511, 4/4)
- LGI4 (leucine rich repeat LGI family member 4): arthrogryposis multiplex congenita 1, neurogenic, with myelin defect (OMIM:617468, 2/9)
- ALPK3 (alpha kinase 3): cardiomyopathy, familial hypertrophic 27 (OMIM:618052, 1/1)
- GLI3 (GLI family zinc finger 3): Pallister-Hall syndrome (ORPHA:672, very rare)
- CHASERR (CHD2 adjacent suppressive regulatory RNA): neurodevelopmental disorder with dysmorphic facies, absent speech and ambulation, and brain abnormalities (OMIM:621012, 1/1)
- MYBPC1 (myosin binding protein C1): arthrogryposis, distal, type 1B (OMIM:614335, obligate); lethal congenital contracture syndrome 4 (OMIM:614915)
- REEP1 (receptor accessory protein 1): spinal muscular atrophy, distal, autosomal recessive, 6 (OMIM:620011, 1/1)
- MYO9A (myosin IXA): myasthenic syndrome, congenital, 24, presynaptic (OMIM:618198, 1/1)
- PI4KA (phosphatidylinositol 4-kinase alpha): Bilateral perisylvian polymicrogyria (ORPHA:98889, frequent)
- MYH8 (myosin heavy chain 8): trismus-pseudocamptodactyly syndrome (OMIM:158300); Carney complex - trismus - pseudocamptodactyly syndrome (OMIM:608837)
- GLDN (gliomedin): lethal congenital contracture syndrome 11 (OMIM:617194, 1/6)
- FBN2 (fibrillin 2): congenital contractural arachnodactyly (OMIM:121050)
- ATAD1 (ATPase family AAA domain containing 1): hyperekplexia 4 (OMIM:618011)
- ADCY6 (adenylate cyclase 6): lethal congenital contracture syndrome 8 (OMIM:616287, 2/2)

Further genes annotated to more specific terms (1):
- MED13L (mediator complex subunit 13L)
